Relations of Homo sapiens MIOX in MSigDB transcription factor motif sets, through Pathway Commons

MIOX has its expression controlled by HLF; HNF1A; NFIL3; PAX2.